brachydactyly
Homo sapiens, GenCC gene-disease validity submissions

Identifier: MONDO:0021004

Genes (2):
- BMPR1B (bone morphogenetic protein receptor type 1B): moderate (autosomal dominant, Ambry Genetics)
- GDF5 (growth differentiation factor 5): strong (autosomal dominant, PanelApp Australia) PMID:33333243
